Set: Increased Kidney Apoptosis MP:0011368
Species: Mus musculus
Database: Enrichr library MGI Mammalian Phenotype Level 4 2024
Set type: genes associated with a phenotype
Resource: http://www.informatics.jax.org/

Genes (28):
Alms1 Bag6 Bcl2 Crim1 Dspp Fat4 Fen1 Fgfrl1 Fryl Galnt3 Gstz1 Hspa1b Lama5 Lgr4 Lin7c Lrrk2 Nfat5 Nos3 Notch2 Osr1 Pax2 Polb Pou3f3 Pkd2 Ret
Rrm2b Tfap2b Umod
